Organism: Candida albicans SC5314
Source: Gene Ontology annotations
Aspect: biological process
Evidence codes: IBA biological aspect of ancestor

Genes annotated directly (2):
- CAALFM_CR07220CA (uncharacterized protein): involved in, IBA
- CAALFM_C407080CA (uncharacterized protein): involved in, IBA

GO term: spindle pole body-led chromosome movement during mitotic interphase
A microtubule-based process in which chromosomes migrate as a result of rapid spindle pole body (SPB) and centrosome oscillations during mitotic interphase.
Identifier: GO:0140405
Parent terms: is a microtubule-based movement; is a chromosome localization
